Organism: Drosophila melanogaster
Source: Gene Ontology annotations
Aspect: biological process
Evidence codes: IDA direct assay

Genes annotated directly (3):
- scaRNA:MeU4-A65 (small Cajal body-specific RNA : MeU4-A65): involved in, IDA PMID:19846657
- scaRNA:MeU2-C28 (small Cajal body-specific RNA : MeU2-C28): involved in, IDA PMID:19846657
- scaRNA:MeU2-C41 (small Cajal body-specific RNA : MeU2-C41): involved in, IDA PMID:19846657

GO term: snRNA 2'-O-methylation
The posttranscriptional addition of a methyl group to the 2' oxygen atom of a nucleotide residue in an snRNA molecule.
Identifier: GO:1990437
Parent terms: is a snRNA methylation
